MFSD6
Homo sapiens, miEAA, NPInter mature

microRNAs (108):
- hsa-miR-101-3p
- hsa-miR-106a-3p
- hsa-miR-106b-3p
- hsa-miR-125b-2-3p
- hsa-miR-1282
- hsa-miR-1290
- hsa-miR-1294
- hsa-miR-1297
- hsa-miR-130a-3p
- hsa-miR-130b-3p
- hsa-miR-138-2-3p
- hsa-miR-139-3p
- hsa-miR-144-3p
- hsa-miR-148a-3p
- hsa-miR-148b-3p
- hsa-miR-152-3p
- hsa-miR-155-3p
- hsa-miR-17-3p
- hsa-miR-181a-3p
- hsa-miR-181b-5p
- hsa-miR-181c-3p
- hsa-miR-181d-5p
- hsa-miR-183-3p
- hsa-miR-199a-3p
- hsa-miR-199b-3p
- hsa-miR-19a-3p
- hsa-miR-19b-1-5p
- hsa-miR-205-3p
- hsa-miR-20a-3p
- hsa-miR-20b-3p
- hsa-miR-214-3p
- hsa-miR-223-3p
- hsa-miR-26a-1-3p
- hsa-miR-26a-2-3p
- hsa-miR-26b-3p
- hsa-miR-29a-3p
- hsa-miR-300
- hsa-miR-301a-3p
- hsa-miR-301b-3p
- hsa-miR-302a-3p
- hsa-miR-302b-3p
- hsa-miR-302c-3p
- hsa-miR-302d-3p
- hsa-miR-302e
- hsa-miR-30a-3p
- hsa-miR-30d-3p
- hsa-miR-30e-3p
- hsa-miR-32-3p
- hsa-miR-320a-3p
- hsa-miR-320b
- hsa-miR-320c
- hsa-miR-320d
- hsa-miR-320e
- hsa-miR-323a-3p
- hsa-miR-3666
- hsa-miR-369-3p
- hsa-miR-370-3p
- hsa-miR-372-3p
- hsa-miR-373-3p
- hsa-miR-374a-3p
- hsa-miR-374b-3p
- hsa-miR-376a-3p
- hsa-miR-376b-3p
- hsa-miR-381-3p
- hsa-miR-4262
- hsa-miR-4275
- hsa-miR-4277
- hsa-miR-4288
- hsa-miR-4295
- hsa-miR-4324
- hsa-miR-4465
- hsa-miR-452-3p
- hsa-miR-454-3p
- hsa-miR-466
- hsa-miR-493-3p
- hsa-miR-513b-5p
- hsa-miR-518a-3p
- hsa-miR-519a-3p
- hsa-miR-519b-3p
- hsa-miR-519c-3p
- hsa-miR-519d-3p
- hsa-miR-520a-3p
- hsa-miR-520b-3p
- hsa-miR-520c-3p
- hsa-miR-520d-3p
- hsa-miR-520e-3p
- hsa-miR-526b-3p
- hsa-miR-527
- hsa-miR-548l
- hsa-miR-548m
- hsa-miR-548p
- hsa-miR-568
- hsa-miR-582-3p
- hsa-miR-590-3p
- hsa-miR-600
- hsa-miR-605-5p
- hsa-miR-616-3p
- hsa-miR-617
- hsa-miR-627-5p
- hsa-miR-628-3p
- hsa-miR-655-3p
- hsa-miR-660-5p
- hsa-miR-668-3p
- hsa-miR-770-5p
- hsa-miR-892a
- hsa-miR-93-3p
- hsa-miR-935
- hsa-miR-943
